Disease: immunodeficiency 97
Species: Homo sapiens
Database: Rat Genome Database disease ontology annotations
Description: A T cell and NK cell immunodeficiency that is characterized by variable features and and that has material basis in compound heterozygous mutation in the PIK3CG gene on chromosome 7q22.
Identifier: DOID:0061067
Synonyms: IMD97; immunodeficiency 97 with autoinflammation
Parent terms: is a autosomal recessive disease; is a T cell and NK cell immunodeficiency; is a Hereditary Autoinflammatory Diseases
Evidence codes: IAGP association of genotype and phenotype

Genes annotated directly (1):
- PIK3CG (phosphatidylinositol-4,5-bisphosphate 3-kinase catalytic subunit gamma): IAGP from ClinVar; IAGP from OMIM; IAGP from ClinVar PMID:25360116; 2 more
